dipeptidylpeptidase
Homo sapiens, Harmonizome dataset GeneRIF Biological Term Annotations

Set type: biological term
Association: gene-biological term associations from literature-supported statements describing functions of genes
Measurement: association by literature curation

Genes (7):
HNF1B, HNF1A, CXCL11, GIP, DPP4, DPP6, ATRN
